PRSS41 (Homo sapiens): relations recorded in curated interaction databases

PRSS41 interacts with RHOBTB1 (BioGRID) [PMID 31871319].